# hexose transmembrane transporter activity

Organism: Danio rerio
Source: Gene Ontology annotations
Aspect: molecular function
Evidence codes: IEA electronic annotation

Enables the transfer of a hexose sugar, a monosaccharide with 6 carbon atoms, from one side of a membrane to the other.

Genes annotated directly (2):
- slc5a10 (solute carrier family 5 member 10): enables, IEA
- slc5a9 (solute carrier family 5 member 9): enables, IEA

Further genes annotated to more specific terms (17):
- fdft1 (farnesyl-diphosphate farnesyltransferase 1)
- slc2a10 (solute carrier family 2 member 10)
- slc2a11a (solute carrier family 2 member 11a)
- slc2a11b (solute carrier family 2 member 11b)
- slc2a12 (solute carrier family 2 member 12)
- slc2a13b (solute carrier family 2 member 13b)
- slc2a15a (solute carrier family 2 member 15a)
- slc2a1b (solute carrier family 2 member 1b)
- slc2a1c (solute carrier family 2 member 1c)
- slc2a3a (solute carrier family 2 member 3a)
- slc2a3b (solute carrier family 2 member 3b)
- slc2a5 (solute carrier family 2 member 5)
- slc2a6 (solute carrier family 2 member 6)
- slc2a9l1 (solute carrier family 2 member 9, like 1)
- slc2a9l2 (solute carrier family 2 member 9, like 2)
- slc45a1 (solute carrier family 45 member 1)
- slc60a2b (solute carrier family 60 member 2b)

Identifier: GO:0015149
Parent terms: is a monosaccharide transmembrane transporter activity
Child terms with annotated genes: fructose transmembrane transporter activity (6); hexose:proton symporter activity (1); D-glucose transmembrane transporter activity (15)
